Organism: Candida dubliniensis CD36
Source: Gene Ontology annotations
Aspect: biological process
Evidence codes: IEA electronic annotation

Genes annotated directly (1):
- LRG1 (Lrg1p): acts upstream of or within, IEA

Further genes annotated to more specific terms (8):
- PKC1 (protein kinase C)
- CBK1 (serine/threonine protein kinase)
- RHO2 (Rho family GTPase)
- SAC7 (Sac7p)
- ROM2 (Rho family guanine nucleotide exchange factor)
- FLC2 (flavin adenine dinucleotide transporter)
- CD36_86080 (uncharacterized protein)
- RHO1 (Rho family GTPase)

GO term: regulation of cell wall organization or biogenesis
Any process that modulates the frequency, rate or extent of cell wall organization or biogenesis.
Identifier: GO:1903338
Synonyms: regulation of cell wall organisation or biogenesis; regulation of cell wall organization or biogenesis at cellular level; regulation of cellular cell wall organisation or biogenesis; regulation of cellular cell wall organization or biogenesis
Parent terms: is a regulation of cellular process
Regulates: regulates cell wall organization or biogenesis
Child terms with annotated genes: regulation of fungal-type cell wall biogenesis (5); regulation of fungal-type cell wall organization (1); regulation of cell wall (1->3)-beta-D-glucan biosynthetic process (5)
